# UTERINE CERVIX

Organism: Homo sapiens
Source: Enrichr library TISSUES Experimental 2025
Set type: genes or proteins expressed in a tissue or cell type
Resource: https://tissues.jensenlab.org/Search

Genes (1860):
A2ML1 A4GALT AACS AAGAB AARS2 ABCA9 ABCB8 ABCD3 ABCG4 ABHD18 ABHD2 ABI1 ACAD8 ACTL6A ADAM29 ADAMTS10 ADGRD1 ADGRF4 ADGRG3 ADGRG4 ADIG ADIPOQ AFAP1L1 AFF3 AGBL2
AGFG2 AGL AGR2 AGR3 AHNAK2 AJUBA AKAP1 AKAP17A AKAP7 AKAP8 AKAP8L AKT1S1 ALAS1 ALAS2 ALCAM ALDH4A1 ALDH6A1 ALG1 ALG13 ALKBH1 ALKBH4 ALLC ALOX5 ALYREF AMDHD1
AMN AMT ANAPC16 ANGPTL5 ANGPTL6 ANKAR ANKRD11 ANKRD12 ANKRD13B ANKRD13D ANKRD30A ANKRD30B ANKRD33B ANKRD34B ANKRD39 ANKRD44 ANKRD46 ANKRD49 ANKRD6 ANKS4B ANP32A ANXA1 ANXA2 ANXA9 AOPEP
AP1M1 AP4S1 AP5Z1 APBA1 APBA2 API5 APOL2 APOL5 APOO APTX AQP3 ARAF ARFGAP1 ARFGEF2 ARGLU1 ARHGAP18 ARHGAP23 ARHGAP35 ARHGEF15 ARHGEF2 ARHGEF3 ARHGEF38 ARL13A ARL6IP4 ARL6IP6
ARMC8 ARMH1 ARMH3 ARPC1A ARSD ASB15 ASCC3 ASCL4 ASPRV1 ASRGL1 ASTL ATAD3A ATAD3B ATF5 ATF7IP ATG4B ATM ATP13A2 ATP1B1 ATP5F1A ATP5MC2 ATP5PD ATP5PF ATRIP ATXN1
ATXN7L2 AXIN1 B3GALT2 B3GNT9 BAG3 BAG5 BARHL1 BARHL2 BAZ1A BBC3 BCAM BCAS4 BCAT2 BCKDHA BCL9L BEGAIN BEND4 BICRA BLM BLOC1S6 BLVRB BNIP1 BOC BRD7 BRF2
BRIX1 BTBD8 BTNL9 BUB1 BUB1B BUB3 BUD13 C1GALT1 C1GALT1C1 C1QL3 C1QTNF2 C2CD4B C4BPB CA7 CAB39 CABP1 CABP5 CACNG5 CADM1 CADPS2 CALCRL CALHM3 CALM2 CALML3 CANT1
CAPN1 CAPN6 CAPRIN1 CARD10 CARD8 CARMIL2 CASP5 CAV2 CBLL1 CBX1 CCAR1 CCDC117 CCDC12 CCDC121 CCDC124 CCDC141 CCDC158 CCDC172 CCDC186 CCDC25 CCDC40 CCDC66 CCDC68 CCDC85B CCDC86
CCDC88C CCNDBP1 CCNT2 CCR2 CCSER2 CCT3 CCT7 CD151 CD164 CD2AP CD33 CD9 CDC14A CDC25A CDC25C CDCA7 CDH4 CDK12 CDK9 CDKN1C CDKN2AIP CDR2L CDT1 CDYL CEACAM16
CEACAM19 CEBPB CEBPZ CECR2 CELF1 CELSR2 CELSR3 CENPB CENPI CEP72 CEP76 CERT1 CES1 CES2 CES5A CETN3 CFAP157 CFAP161 CFAP20 CFAP299 CFDP1 CGREF1 CHAMP1 CHCHD3 CHCHD6
CHD9 CHERP CHI3L2 CHKA CHMP2A CHP2 CHRD CHRDL2 CHRNA3 CHRNA5 CHTOP CIAO1 CIITA CILK1 CIMIP2A CISD3 CITED2 CKAP4 CKAP5 CKS2 CLCA2 CLCN6 CLDN15 CLDN8 CLEC4A
CLEC4D CLIC1 CLOCK CLPP CLRN3 CLYBL CMAS CMTM2 CMYA5 CNBD2 CNBP CNFN CNIH4 CNOT12 CNOT4 CNTD1 CNTF COA3 COG5 COG6 COL19A1 COL1A2 COL4A3 COL5A3 COLEC12
COMMD3 COPG1 COPS3 COPS5 COPS6 COPS7B COX4I1 COX5B COX6C COX7C CPSF2 CPSF6 CPT1A CRACDL CREB1 CREBBP CRIP2 CRISPLD1 CRTC2 CRY1 CRY2 CRYBB3 CS CSAD CSNK1D
CSNK1G1 CSNK1G3 CSNK2A2 CSRNP2 CSRNP3 CST3 CT83 CTDSPL2 CTPS1 CUL4A CUX2 CWC22 CWC25 CYB5R1 CYP4X1 CYSRT1 CYTIP DAD1 DALRD3 DAPL1 DAZAP1 DAZAP2 DBNDD1 DCAF12 DCDC2B
DCHS2 DCN DCP1B DCPS DCTN1 DCTN2 DDAH1 DDIT4 DDO DDX19A DDX23 DDX41 DDX46 DDX47 DDX52 DDX53 DEAF1 DEPDC7 DEXI DGCR6L DGLUCY DHDH DHH DHRS1 DHRS3
DHRS9 DHTKD1 DHX38 DIS3 DISP3 DLG1 DLST DMRTA2 DNAAF1 DNAJB1 DNAJB2 DNAJB8 DNAJC13 DNAJC3 DNAJC7 DNAJC9 DOHH DOK1 DPF2 DPP9 DPPA2 DPYSL4 DR1 DRAXIN DRC2
DRD1 DRICH1 DSCC1 DSG1 DSG2 DSN1 DSTYK DUOXA1 DUSP12 DUSP15 DUSP18 DVL1 DYM DYNC2I2 DZIP1L ECD ECHS1 EDF1 EEF1AKMT3 EEF2 EFCAB10 EFCAB12 EFCAB14 EFCAB3 EFNA2
EFNB1 EIF1 EIF1AX EIF2S1 EIF3CL EIF3F EIF3L EIF4A2 EIF4A3 EIF4B EIF4EBP3 EIF4G1 EIF5B ELAC2 ELAVL1 ELOA ELP2 EMC8 EME1 EN1 ENAH ENDOU ENO1 ENOSF1 ENOX1
EP400 EPB41L1 EPC2 EPG5 EPHA10 EPHB2 EPS8 EPS8L2 ERCC1 ERCC5 ERGIC1 ERH ERMP1 ESCO1 ESD ESF1 ESPL1 ESR1 ESR2 ETV3 EVC2 EVI5L EVX2 EXOC7 EXOSC10
EXOSC3 EYA2 FA2H FAABTP FAAP24 FABP5 FAIM FAM111A FAM117A FAM120AOS FAM13A FAM174B FAM186A FAM193B FAM204A FAM3C FAM50A FAM53B FANCE FANCL FARSA FASTKD3 FAT2 FBH1 FBLN7
FBXO44 FES FGD6 FGFBP2 FGFR1OP2 FGL1 FHDC1 FHIP1A FHL2 FIBIN FIGN FKBP8 FLACC1 FMN2 FMNL2 FMR1 FNBP4 FOLR2 FOS FOXD3 FOXN4 FOXO3 FOXP4 FRA10AC1 FRMPD4
FRS3 FSIP2 FSTL4 FSTL5 FTO FUBP1 FUBP3 FUS FXN FXR1 FXR2 FZD6 FZD9 FZR1 G3BP2 GABPB1 GABRP GALC GALE GALNT1 GALNT11 GALNT3 GALNT6 GANC GAR1
GARIN1B GARIN6 GATA4 GCC1 GCH1 GCNT7 GDF10 GFER GFOD1 GGN GID8 GIGYF2 GINS4 GIPC2 GJA1 GJC3 GLDN GLI2 GLIPR2 GLOD5 GLRX GLRX2 GLRX5 GLS2 GLT6D1
GLYATL2 GLYR1 GMEB1 GMNC GNL3L GNPTAB GNPTG GOLGA3 GOLGA6L4 GOLGA7 GOLGA7B GOLGB1 GPALPP1 GPAT3 GPATCH2 GPATCH8 GPD2 GPM6B GPR132 GPR135 GPR139 GPR160 GPR173 GPR27 GPR75-ASB3
GPRASP2 GPRC5C GRAMD2A GRHL2 GRK3 GRK7 GRM5 GSC2 GSR GSTCD GSTK1 GSTO2 GTF2F1 GTF2F2 GTF2H3 GTF2I GTF3C1 GTPBP4 GUCA1B GYS1 H1-0 H1-1 H1-2 H1-3 H1-4
H2AC12 H2AP H2BW2 H3-3B H3-4 H3-5 H3C13 H3C7 HADH HAL HAT1 HAUS1 HAUS6 HAUS8 HCFC2 HCRT HDAC2 HDAC4 HDAC9 HDDC3 HDGF HDGFL2 HDHD5 HEATR9 HEMK1
HEMK2 HESX1 HEXIM1 HEY2 HIF1AN HIPK2 HLA-A HLA-B HLA-C HLA-DQA1 HMG20A HMGB1 HMGCR HNF4G HNRNPA1 HNRNPA2B1 HNRNPA3 HNRNPAB HNRNPC HNRNPD HNRNPL HNRNPLL HNRNPM HNRNPU HOXA4
HOXB9 HOXC5 HS2ST1 HSD17B10 HSD17B12 HSF1 HSP90B1 HSPA9 HSPB8 HTATSF1 HTR1D IFNGR2 IFT22 IGSF11 IGSF22 IKZF2 IL10 IL13 IL18R1 IL1RN IL36R IL3RA ILF2 ILKAP ILRUN
IMMP2L ING3 INIP INO80E INPP5F INSRR INTS10 INTS12 INTS14 INTS8 IQCE IQCK IRAK1BP1 IRF2BP1 IRF2BP2 ISCA2 ISG15 ISG20L2 ISOC2 ITFG1 ITGA11 ITIH5 IVL JADE1 JARID2
JMJD6 JMY JUND KANK1 KANSL2 KAT6B KATNAL1 KBTBD11 KCNA6 KCNE1 KCNH6 KCNJ10 KCNJ12 KCNJ13 KCNJ15 KCNJ16 KCNJ6 KCNJ8 KCNS2 KCTD20 KDM2A KDM3B KDM7A KEAP1 KEL
KHDC3L KHDC4 KHDRBS1 KIAA0232 KIAA0753 KIAA1217 KIAA1549 KIF14 KIF18A KIF21B KIF25 KIF2A KIF3B KIN KLC4 KLF16 KLF2 KLF3 KLF5 KLHL14 KLHL31 KLHL36 KLHL5 KLHL6 KLRG2
KNTC1 KPNA6 KPTN KRI1 KRT1 KRT19 KRT36 KRT37 KRT40 KRT5 KRT6A KRT6C KRT7 KRT75 KRT83 KRT86 KRTAP8-1 KRTCAP3 KRTDAP KY LAGE3 LAMTOR1 LAMTOR2 LAMTOR5 LANCL3
LARP4B LCN2 LCOR LDLRAD4 LEMD2 LENEP LEO1 LGALS7B LGALSL LGI3 LHFPL3 LIMS1 LIN28A LIN7C LKAAEAR1 LLGL2 LMNA LMNB1 LOC102724428 LONP2 LRCH3 LRFN2 LRG1 LRIT3 LRPPRC
LRRC18 LRRC26 LRRC4C LRRC57 LRRC61 LRRC73 LRRC8C LRRFIP1 LRRN2 LSM12 LSM8 LTBP4 LUC7L2 LY6D LYPD3 LYPLAL1 MAB21L3 MACROD1 MAGEB17 MAGED2 MAGEH1 MAML1 MAN2B1 MANSC1 MAP2K6
MAP3K1 MAP3K4 MAP3K8 MAP4 MAP7 MAP7D2 MAPDA MAPK1IP1L MAPK4 MAPK8IP1 MARCHF10 MARCHF2 MATK MBD5 MBTPS2 MCF2 MCFD2 MCHR1 MCM3AP MDM2 MDM4 MECR MED13L MED15 MED4
MED8 MEF2D MEIS3 MEPCE METTL21C MFSD6L MGAT4D MICALL1 MICOS10 MICU1 MIF4GD MINK1 MIS18BP1 MKX MLLT6 MMAA MMP10 MN1 MOCS2 MON1B MORF4L2 MOSPD3 MPHOSPH8 MPHOSPH9 MPP7
MPPE1 MPST MRE11 MRFAP1 MROH2A MRPL1 MRPL16 MRPL4 MRPL44 MRPL45 MRPL52 MRPL55 MRPS11 MRPS27 MS4A6A MSANTD2 MSMP MSRB3 MTA2 MTMR10 MTMR12 MTREX MUC16 MUC4 MUC5B
MVB12B MX2 MXD1 MYBBP1A MYEF2 MYO5B MYOD1 MYOF MYSM1 NAA25 NAE1 NANOS1 NANOS3 NANS NAP1L1 NAP1L4 NCAPG2 NCBP2 NCOA5 NCSTN NDRG1 NDUFA12 NDUFA3 NDUFA6 NDUFA8
NDUFAF4 NDUFB1 NDUFB5 NDUFB6 NEDD1 NEK6 NELFA NELFB NEURL1B NFE2L2 NFYA NFYB NHEJ1 NHERF2 NIPAL3 NIT2 NKAP NLK NLRP13 NLRP4 NLRP7 NMNAT2 NMNAT3 NMRAL1 NMRK1
NMT1 NNT NOAZFP NOL11 NOL4L NOL7 NONO NOP56 NOP58 NOSIP NPM1 NPM3 NPTXR NPY5R NR2F1 NR3C1 NR3C2 NR5A2 NSFL1C NT5DC2 NT5E NTAN1 NTF4 NTRK1 NUAK2
NUCB2 NUDT1 NUDT2 NUMA1 NUP214 NUP50 NXF1 NXPE3 NXPH1 NYAP2 OAS2 OAZ3 OCRL OR1Q1 OR2Z1 OR4C3 OR4K1 OR4X2 OR51Q1 OR5T3 OR8K1 OR9K2 OSBPL5 OSCP1 OTOP3
OTUD6B OTUD7B OVOL1 OXER1 OXSR1 P2RX2 P4HA1 PABPN1 PAFAH1B1 PAK1IP1 PALB2 PALMD PALS1 PAX9 PBRM1 PCBD2 PCBP3 PCCB PCDH17 PCDHA4 PCDHB10 PCDHB11 PCDHB12 PCGF3 PCNP
PCSK4 PCYT1A PDCL2 PDE11A PDGFA PDHX PDS5B PDZD9 PECR PEG3 PELP1 PEX13 PEX5 PFDN5 PGPEP1 PHACTR3 PHB1 PHC3 PHF12 PHF14 PHF2 PHF23 PHF3 PHF5A PHF6
PHLDA2 PHLDB3 PHOSPHO2 PIAS1 PIF1 PIGB PIGQ PIH1D2 PIK3C2A PIK3C2B PIK3C3 PILRA PITPNC1 PJA1 PKIA PKNOX2 PKP1 PKP4 PLA1A PLA2G15 PLA2G4C PLA2G5 PLAAT4 PLAAT5 PLAC8
PLD2 PLD4 PLK2 PLRG1 PLXDC2 PMEPA1 PNISR PNKP PNMA8A PNPLA6 PNPLA7 POLD1 POLR2B POLR2C POLR2F POLR2H POLR3B POLR3E POMP POU2F1 PPAN-P2RY11 PPARD PPARG PPEF1 PPEF2
PPIC PPIG PPIL2 PPP1CB PPP1R12C PPP1R14B PPP1R8 PPP2R5E PPP4R1 PPP4R3A PPWD1 PQBP1 PRAG1 PRDM11 PRDM15 PRDM5 PRICKLE2 PRKRIP1 PRKX PRMT8 PRODH PROKR1 PROM2 PRPF31 PRPF4
PRR15 PRR36 PSENEN PSKH1 PSMB4 PSMB5 PSMB7 PSMC2 PSMC3 PSMC6 PSMD13 PSMF1 PTBP1 PTCHD4 PTGFRN PTGS1 PTMA PTP4A1 PTPN13 PTPN2 PTPN9 PTPRD PTPRF PTPRQ PTRH2
PTRHD1 PURG PUS7 PVRIG PWP2 PXT1 PYCR1 PYGO2 PYM1 QPRT QRICH1 RAB22A RAB28 RAB2B RAB5A RAB6A RAB6C RAB7A RAD23A RAD51B RAD9A RAET1E RALGAPA2 RALY RAMAC
RANGAP1 RANGRF RAPGEF5 RARG RARRES1 RASGRF2 RASL11A RASSF2 RASSF3 RAVER2 RB1 RBBP7 RBBP8NL RBL1 RBL2 RBM10 RBM25 RBM26 RBM34 RBM42 RBM4B RBM5 RBM8A RBMS2 RBMX
RBMXL1 RBP7 RCBTB2 RCC1 RCOR3 REL RELA RELL1 REPIN1 RER1 REST RETNLB RFPL4A RFPL4AL1 RFX5 RFXANK RGS4 RGS6 RHBDD3 RHBDF2 RHBDL1 RHBG RHCG RHOBTB1 RIC3
RIMS1 RINL RIPPLY3 RITA1 RLIM RMDN3 RMND5B RNF115 RNF122 RNF128 RNF13 RNF130 RNF14 RNF141 RNF150 RNF20 RNF214 RNF24 RNF43 RNPEP ROBO1 ROMO1 RP9 RPA3 RPAP1
RPAP3 RPL10L RPL13A RPL14 RPL15 RPL22 RPL26 RPL27 RPL36 RPL37A RPL5 RPL6 RPLP1 RPP30 RPRD1A RPS10 RPS16 RPS2 RPS20 RPS23 RPS25 RPS3 RPS3A RPS5 RPS6KA1
RPS6KA2 RPS6KB2 RPS7 RPUSD4 RREB1 RRN3 RRP1B RSL1D1 RSPH1 RSRC2 RTL4 RTN4IP1 RTP2 RTP3 RTP4 RTRAF RTTN RXRB S100A14 S100A8 S100A9 SAAL1 SAFB SAFB2 SALL1
SAMD14 SAMD15 SAMD4A SAMHD1 SAP30BP SARNP SAXO5 SBNO1 SCAF8 SCAND1 SCARF1 SCARF2 SCD SCEL SCGB1D2 SCGB2A1 SCGB2A2 SCN2B SCRN3 SCTR SDHAF2 SEC13 SECISBP2L SEL1L3 SELENON
SEMA6A SENP1 SENP7 SEPHS1 SEPTIN10 SEPTIN9 SERINC2 SERINC4 SERINC5 SERPINB3 SERPINB5 SERTAD2 SESN2 SETD1A SETD6 SETDB2 SF3A2 SF3A3 SF3B1 SF3B3 SF3B5 SFSWAP SGMS1 SGO1 SGPP1
SH3D19 SH3GL1 SHISA6 SHLD2 SHPRH SIGLECL1 SIX1 SKIC8 SKIL SKP1 SLAIN2 SLBP SLC12A7 SLC17A3 SLC1A4 SLC22A1 SLC22A17 SLC22A23 SLC22A24 SLC25A27 SLC25A3 SLC25A30 SLC25A38 SLC25A5 SLC25A53
SLC25A6 SLC26A11 SLC30A9 SLC35A2 SLC37A1 SLC38A11 SLC38A4 SLC39A1 SLC3A2 SLC41A1 SLC4A9 SLC51B SLC68A1 SLC6A14 SLC6A20 SLC6A8 SLC7A5 SLCO1B1 SLF2 SLFN5 SLU7 SLX4IP SMAD9 SMARCC2 SMARCD1
SMARCE1 SMCO4 SMCR8 SMG6 SMIM7 SMN2 SMOC1 SMPD1 SMTNL1 SMTNL2 SMYD2 SMYD3 SMYD4 SNAI1 SNAP47 SNN SNRNP25 SNRNP35 SNRNP40 SNX1 SNX16 SNX30 SNX33 SON SORBS1
SORD SOWAHB SOX2 SPAG7 SPATA17 SPATA9 SPCS2 SPECC1 SPIDR SPINDOC SPINK5 SPINT1 SPRR1A SPTBN2 SPTY2D1 SPX SQSTM1 SRP19 SRPK1 SRPK3 SRRM1 SRRM2 SRRT SRSF1 SRSF11
SRSF2 SRSF4 SRSF6 SS18L1 SSBP2 SSMEM1 SSR3 ST20-MTHFS ST6GALNAC1 STAB1 STAC2 STARD8 STAU2 STEAP3 STK26 STK32B STK33 STK40 STMN4 STX16 STX6 STX8 SUB1 SUCLG1 SUCLG2
SUFU SUGP1 SUMO4 SUN2 SUPT16H SUPT6H SURF6 SVBP SVIP SVOPL SWI5 SYAP1 SYF2 SYMPK SYNRG SYT5 SYT6 TACC2 TACR1 TADA2B TAF12 TAF13 TAF15 TAF5 TAF9B
TAGLN2 TALDO1 TAMALIN TAOK1 TARBP2 TAS1R1 TATDN2 TBC1D13 TBCC TBK1 TBL1X TBL1XR1 TBX2 TCEA2 TCEA3 TCP11L1 TCTA TDG TDRD3 TDRP TEAD4 TEDC2 TESC TESK2 TET2
TEX13B TEX9 TFDP2 TFPT TGM5 TGOLN2 THAP11 THAP12 THAP2 THBD THOC2 THRAP3 THSD7B THUMPD2 TIFA TIGD6 TIGD7 TIMCC TIMM10 TIMM13 TIMM29 TIMP1 TIMP4 TIPRL TJP3
TKT TLE1 TLK1 TLX3 TM7SF3 TM9SF1 TM9SF3 TMA7 TMBIM1 TMBIM6 TMC2 TMC5 TMC8 TMEM106C TMEM134 TMEM150A TMEM165 TMEM176B TMEM184C TMEM200A TMEM205 TMEM208 TMEM215 TMEM230 TMEM233
TMEM26 TMEM35B TMEM38B TMEM39B TMEM65 TMEM67 TMEM87A TMEM88 TMEM8B TMOD3 TMPRSS11B TMSB4X TMTC1 TMUB2 TNFRSF11B TNFSF13B TNFSF18 TNPO1 TNRC6A TOB1 TOMM20 TOMM22 TOMM6 TOP1MT TOP2B
TOP3A TOPBP1 TOPORS TP53AIP1 TP53I13 TPH2 TPPP2 TPST1 TPT1 TRADD TRAK2 TRAM1 TRAP1 TRAPPC1 TRAPPC11 TRAPPC12 TRAPPC3 TRERF1 TRH TRIM23 TRIM29 TRIM35 TRIM54 TRIM67 TRIM68
TRIM7 TRIM73 TRIP11 TRIP4 TRIR TRMT2A TRMT5 TROAP TRPM6 TRPV2 TSC22D1 TSG101 TSHZ1 TSHZ3 TSLIG3B TSPAN16 TSPAN6 TSR3 TTC12 TTC31 TTF1 TTI2 TTLL2 TTLL6 TTLL7
TUBG1 TUBG2 TUBGCP3 TUBGCP6 TUFM TULP2 TULP4 TUT1 TXLNA TXN2 TXNDC16 TYK2 U2AF1L4 UBA2 UBE2D3 UBE2M UBE2QL1 UBE2U UBE2V1 UBE3B UBLCP1 UBR2 UBTF UBXN4 UBXN7
UCHL5 UCK1 UCN3 ULK3 UNC50 UPRT UQCRB UQCRFS1 URB1 URM1 USH1G USP17L10 USP17L15 USP17L18 USP17L2 USP17L20 USP17L21 USP28 USP42 USP44 USP47 USP6NL UTP11 UTP25 UTP3
VAPA VAPB VASH2 VASP VBP1 VCF2 VENTX VGLL4 VPS13B VPS26A VPS37B VPS37C VPS4B VSX2 WARS1 WASHC4 WBP1L WBP4 WDHD1 WDR33 WDR44 WDR55 WDR73 WDR75 WEE2
WFDC1 WFDC2 WIZ WNK4 WNT7B WRAP73 WWC2 XK XPA XRCC4 XRCC6 XRN2 YAF2 YES1 YPEL5 YTHDC1 YTHDF2 YWHAZ ZBED11 ZBED4 ZBED8L ZBTB10 ZBTB14 ZBTB26 ZBTB35
ZBTB44 ZBTB5 ZBTB8A ZC2HC1A ZC3H18 ZC3HAV1 ZCCHC8 ZCWPW2 ZDHHC20 ZDHHC23 ZFAND1 ZFAND5 ZFC3H1 ZFHX3 ZFHX4 ZFP36 ZFR ZFYVE19 ZIC3 ZMYM3 ZMYM5 ZNF106 ZNF134 ZNF135 ZNF146
ZNF169 ZNF174 ZNF18 ZNF185 ZNF217 ZNF23 ZNF233 ZNF250 ZNF280A ZNF282 ZNF296 ZNF3 ZNF300 ZNF384 ZNF407 ZNF428 ZNF44 ZNF45 ZNF470 ZNF474 ZNF496 ZNF512B ZNF514 ZNF518B ZNF540
ZNF544 ZNF559 ZNF579 ZNF593 ZNF598 ZNF609 ZNF618 ZNF619 ZNF626 ZNF628 ZNF646 ZNF649 ZNF66 ZNF660 ZNF668 ZNF669 ZNF672 ZNF687 ZNF707 ZNF709 ZNF71 ZNF75D ZNF792 ZNF80 ZNF813
ZNF830 ZNF891 ZNHIT3 ZRANB2 ZRANB3 ZSCAN16 ZSCAN2 ZSCAN20 ZSCAN29 ZSWIM8
